Compound: fentanyl
Species: Homo sapiens
Database: DSigDB
Evidence: PubChem bioassay activity

Targets (1):
- AR (androgen receptor): Potency 21.1317 uM; Ratio Potency (uM) 22.1476 uM; Potency 23.9145 uM
